MLLT3 (MLLT3 super elongation complex subunit)
Homo sapiens, TFLink, small-scale evidence

Targets (4):
- BAX (BCL2 associated X, apoptosis regulator): inferred by curator [TRRUST]; PMID 15851483, 29087512
- SCNN1A (sodium channel epithelial 1 subunit alpha): inferred by curator [TRRUST]; PMID 18528488, 29087512
- MDM2 (MDM2 proto-oncogene): chromatin immunoprecipitation assay, inferred by curator [GTRD, TRRUST]; PMID 15851483, 29087512, 27924024
- CDKN1A (cyclin dependent kinase inhibitor 1A): inferred by curator [TRRUST]; PMID 15851483, 29087512
